Relations of Homo sapiens RFX5 in MSigDB transcription factor motif sets, through Pathway Commons

RFX5 has its expression controlled by ATF4; CREB1; E4F1; ESRRA; GATA4; GTF2A1; GTF2A2; HIF1A; HOXA4; IRF7; MAX; MAZ; MYC; PAX2; REL; RELA; SMAD3; VDR; ZEB1.